GO term: positive regulation of photomorphogenesis
Species: Arabidopsis thaliana
Database: Gene Ontology annotations
Description: Any process that activates or increases the frequency, rate or extent of photomorphogenesis.
Identifier: GO:2000306
Synonyms: positive regulation of plant development in response to light
Parent terms: is a regulation of photomorphogenesis; is a positive regulation of post-embryonic development; is a positive regulation of response to stimulus
Regulates: positively regulates photomorphogenesis
Aspect: biological process
Evidence codes: IBA biological aspect of ancestor; IDA direct assay; IMP mutant phenotype

Genes annotated directly (8):
- NF-YC9 (nuclear factor Y, subunit C9): acts upstream of or within, IMP PMID:27876642
- BZS1 (B-box zinc finger family protein): involved in, IDA PMID:22535582
- HDA15 (histone deacetylase 15): involved in, IDA PMID:31061103
- NF-YC4 (nuclear factor Y, subunit C4): acts upstream of or within, IMP PMID:27876642
- TCP2 (TEOSINTE BRANCHED 1, cycloidea and PCF transcription factor 2): involved in, IMP PMID:26596765
- AT5G63440 (hypothetical protein (DUF167)): acts upstream of or within, IMP PMID:30352855 | involved in, IBA
- NF-YC3 (nuclear factor Y, subunit C3): acts upstream of or within, IMP PMID:27876642
- NF-YC1 (nuclear factor Y, subunit C1): acts upstream of or within, IMP PMID:27876642
